Organism: Mus musculus
Source: miEAA, miRTarBase mature

microRNAs (2):
- mmu-miR-181a-5p
- mmu-miR-96-5p

microRNA set: Gca
